Organism: Nakaseomyces glabratus CBS 138
Source: Gene Ontology annotations
Aspect: molecular function
Evidence codes: IEA electronic annotation

Genes annotated directly (2):
- CAGL0M11308g: enables, IEA
- CAGL0L01419g: enables, IEA

Further genes annotated to more specific terms (1):
CAGL0J01870g

GO term: P-type transmembrane transporter activity
Primary active transporter that auto-phosphorylates (hence P) at a key conserved aspartate residue, generating a conformational change that allows transport of the substrate. Hydrolysis of the phosphorylated Asp residue, catalyzed by the actuator (A) domain, results in another state with occluded substrates. Upon dissociation of Mg2+ and Pi, the enzyme reverts to the initial state, in which the counter-transported substrate is released into the cytosol.
Identifier: GO:0140358
Synonyms: E1-E2 ATPase; P-type ATPase
Parent terms: is a ATPase-coupled transmembrane transporter activity
Child terms with annotated genes: P-type ion transporter activity (2)
